Transcription factor: ey (eyeless)
Species: Drosophila melanogaster
Database: TransmiR v3, ChIP-seq

Level 1: binding at a predicted promoter (106):
dme-mir-967, dme-mir-2a-2, dme-mir-4981, dme-mir-306, dme-mir-982, dme-mir-303, dme-mir-79, dme-mir-4972, dme-mir-4953, dme-mir-3641, dme-mir-4940, dme-mir-1005, dme-mir-9378, dme-mir-34, dme-mir-276a, dme-mir-190, dme-mir-4977, dme-mir-4954, dme-mir-312, dme-mir-999, dme-mir-991, dme-bantam, dme-mir-9c, dme-mir-4980, dme-mir-311,
dme-mir-11182, dme-mir-11, dme-mir-13b-1, dme-let-7, dme-mir-2496, dme-mir-2279, dme-mir-4960, dme-mir-313, dme-mir-9384, dme-mir-7, dme-mir-9374, dme-mir-275, dme-mir-4951, dme-mir-263a, dme-mir-9380, dme-mir-279, dme-mir-3644, dme-mir-2489, dme-mir-4969, dme-mir-987, dme-mir-4946, dme-mir-305, dme-mir-2b-1, dme-mir-4955, dme-mir-310,
dme-mir-10, dme-mir-2c, dme-mir-4978, dme-mir-4949, dme-mir-9b, dme-mir-4941, dme-mir-4985, dme-mir-4965, dme-mir-4944, dme-mir-2283, dme-mir-iab-8, dme-mir-4958, dme-mir-992, dme-mir-13a, dme-mir-278, dme-mir-33, dme-mir-2a-1, dme-mir-4967, dme-mir-4956, dme-mir-954, dme-mir-2493, dme-mir-9377, dme-mir-4968, dme-mir-4984, dme-mir-997,
dme-mir-2500, dme-mir-184, dme-mir-4943, dme-mir-315, dme-mir-2491, dme-mir-10404, dme-mir-92a, dme-mir-14, dme-mir-100, dme-mir-125, dme-mir-986, dme-mir-277, dme-mir-966, dme-mir-4910, dme-mir-2498, dme-mir-9371, dme-mir-375, dme-mir-iab-4, dme-mir-307a, dme-mir-92b, dme-mir-2b-2, dme-mir-4962, dme-mir-996, dme-mir-317, dme-mir-965,
dme-mir-4971, dme-mir-2282, dme-mir-1013, dme-mir-9370, dme-mir-4964, dme-mir-998
